GO term: amine metabolic process
Species: Homo sapiens
Database: Gene Ontology annotations
Description: The chemical reactions and pathways involving any organic compound that is weakly basic in character and contains an amino or a substituted amino group. Amines are called primary, secondary, or tertiary according to whether one, two, or three carbon atoms are attached to the nitrogen atom.
Identifier: GO:0009308
Synonyms: amine metabolism; cellular amine metabolic process
Parent terms: is a metabolic process
Child terms with annotated genes: biogenic amine metabolic process (52); ethanolamine metabolic process (2); amine biosynthetic process (29); amine catabolic process (19)
Aspect: biological process
Evidence codes: IBA biological aspect of ancestor; IDA direct assay; IEA electronic annotation; TAS traceable author statement

Genes annotated directly (7):
- AOC1 (amine oxidase copper containing 1): involved in, IEA
- AOC2 (amine oxidase copper containing 2): involved in, IEA; IBA
- AOC3 (amine oxidase copper containing 3): involved in, IDA PMID:9653080; IEA; IBA
- INMT (indolethylamine N-methyltransferase): involved in, IDA PMID:10552930
- SULT1A1 (sulfotransferase family 1A member 1): involved in, TAS PMID:8661000
- SULT1C2 (sulfotransferase family 1C member 2): involved in, TAS PMID:9169148
- VCAM1 (vascular cell adhesion molecule 1): involved in, IDA PMID:23474851

Further genes annotated to more specific terms (59):
AANAT ALDH2 ALDH7A1 ALPL AMD1 ASMT ATP7A AZIN1 AZIN2 CHDH COMT DAO DBH DDC DHPS DMGDH DRD1 DRD2 DRD3 EDNRA GATA3 GCH1 GDE1 HDC HNMT
INSM1 KL LRTOMT MAOA MAOB NPR1 OAZ1 OAZ2 OAZ3 ODC1 PAH PAOX PNMT PRG3 PRKN RNF180 SAT1 SAT2 SATL1 SLC1A1 SLC22A4 SLC44A1 SLC44A2 SMOX SMS
SNCA SNCAIP SRM SULT1A2 SULT1A3 SULT1A4 SULT1B1 TGFB2 TH
